Pusa sibirica: curated Gene Ontology annotations
Source: UniProt-GOA
Evidence codes: ISS sequence or structural similarity

removal of superoxide radicals (biological process, GO:0019430)
- MB (Myoglobin): involved in, ISS

NADH dehydrogenase (ubiquinone) activity (molecular function, GO:0008137)
- MT-ND4L (NADH-ubiquinone oxidoreductase chain 4L): enables, ISS

nitrite reductase activity (molecular function, GO:0098809)
- MB: enables, ISS

oxygen carrier activity (molecular function, GO:0005344)
- MB: enables, ISS

peroxidase activity (molecular function, GO:0004601)
- MB: enables, ISS

cytoplasm (cellular component, GO:0005737)
- NR1I3 (Nuclear receptor subfamily 1 group I member 3): located in, ISS

mitochondrial inner membrane (cellular component, GO:0005743)
- MT-ND4L: located in, ISS
- MT-CYB (Cytochrome b): located in, ISS

nucleus (cellular component, GO:0005634)
- NR1I3: located in, ISS

respiratory chain complex I (cellular component, GO:0045271)
- MT-ND4L: part of, ISS

sarcoplasm (cellular component, GO:0016528)
- MB: located in, ISS
